Organism: Homo sapiens
Source: GenCC gene-disease validity submissions

Genes (1):
- OSGEP (O-sialoglycoprotein endopeptidase): strong (autosomal recessive, Labcorp Genetics (formerly Invitae)) PMID:28272532 PMID:28805828; strong (autosomal recessive, PanelApp Australia) PMID:28272532 PMID:28805828; strong (autosomal recessive, G2P) PMID:28805828

Disease: Galloway-Mowat syndrome 3
Identifier: MONDO:0033007
